Organism: Homo sapiens
Source: Enrichr library ARCHS4 TFs Coexp
Set type: genes whose expression correlates most with the named gene across public RNA-seq samples
Resource: http://amp.pharm.mssm.edu/archs4

Genes (298):
ABL1, ACKR4, ACTN1, ADAM33, ADAM9, ADAMTS1, ADAMTS12, ADAMTS15, ADAMTS2, ADAMTSL1, ADGRA2, AFAP1, AHNAK2, AKAP12, ALDH1A2, ALDH1L2, ALPK2, ALX4, AMOTL1, AMOTL2, ANKRD27, ANTXR1, ATP2B4, ATP8B2, BDKRB2,
BEND3P3, BGN, BMP1, C1R, CALD1, CALU, CAPN2, CAV1, CAV2, CAVIN1, CCDC3, CCDC80, CCN1, CCN4, CD109, CD151, CD248, CDH11, CEMIP, CKAP4, CLDN11, CLIC4, CLMP, COL12A1, COL14A1,
COL16A1, COL18A1, COL1A1, COL1A2, COL3A1, COL4A1, COL4A2, COL5A1, COL5A2, COL6A1, COL6A2, COL6A3, COL9A1, COLEC11, COPZ2, CPED1, CREB3L1, CRIM1, CRTAP, CSPG4P10, CTD-2015B23.2, CTSK, CYBRD1, CYTH3, DCN,
DDR2, DDX39B, DLC1, DNAJB4, DOCK1, ECE1, EDNRA, EFEMP1, EFEMP2, EHD2, EIF4BP5, EMILIN1, EPS8, EVC, EXT1, FBLN1, FBLN2, FBLN5, FBN1, FDPSP3, FERMT2, FHL5, FKBP10, FKBP9, FLNC,
FN1, FOXC1, FOXC2, FOXD1, FOXF2, FRMD6, FSTL1, FZD1, GALNT10, GAS1, GAS6, GNG12, GPR15LG, GPX8, GREM1, GTF3C1, H2AX, H2BC6, HCN4, HDLBP, HEG1, HIGD1B, HSPA8P15, HTRA1, IGFBP4,
IGFBP7, IL6ST, IRS4, ISLR, ITGA1, ITGA5, ITGAV, ITGB1, ITGB5, ITGBL1, JCAD, KANK2, KCNJ8, KDELR3, KIF13A, KIF26B, KIRREL1, KLHL15, KMT5A, LAMA2, LAMA4, LAMB1, LAMB2, LAMC1, LAYN,
LEPR, LGALS1, LOX, LOXL1, LOXL2, LRP1, LRRC32, LRRN4, LTBP1, LTBP2, LTBP4, MARVELD1, MCAM, MEDAG, MFAP4, MFGE8, MMP2, MRC2, MRGPRF, MTND2P23, MXRA5, MXRA7, MXRA8, MYH6, MYL7,
MYL9, MYO1C, MYOF, NDST1, NEK7, NFATC4, NID1, NID2, NKX2-5, NTN4, NYNRIN, OLFML1, OLFML2A, OSR1, OSR2, OVCH1, P3H3, PALM2AKAP2, PAMR1, PARVA, PCDH18, PCDHGA12, PCOLCE, PDGFRA, PDGFRB,
PDGFRL, PEAR1, PLOD1, PLPP3, PLS3, PODN, POGLUT3, PPP1R26P4, PRKG1, PRRX1, PRRX2, PTGIS, PTK7, PTPN14, PTX3, PXDC1, PXDN, QSOX1, RAB23, RAI14, RBM24, RCN3, RECK, RERGL, RGS5,
RP11-115A14.1, RP11-241F15.10, RP11-415I12.2, RP11-42O15.2, RP11-467N20.7, RP11-606P2.1, RP11-685B14.3, RPL4P1, RPS6KA2, RRAS, SASH1, SCARF2, SELENON, SEMA5A, SEPTIN11, SERPINE1, SERPINH1, SFRP5, SH3PXD2A, SHOX2, SLC25A52, SLIT3, SLK, SMAD6, SNAI2,
SNED1, SNX9, SOD3, SPARC, SRPX, SSC5D, STARD13, SULF1, SVEP1, SYDE1, TBX20, TBX5, TEAD1, TEAD3, TGFB2, TGFBI, THBS1, THBS2, TIMP2, TJP1, TMEM119, TMEM26, TNPO1, TNXB, TPM4,
TRAM2, TRMT44, TSPAN9, TUBA3E, TUBB6, TWIST1, TWIST2, TWSG1, UAP1, UBA2, UBFD1, UNC5B, VASN, VCL, VEGFC, VGLL3, WFDC11, WIF1, WNT2, XPOT, YAP1, ZCCHC24, ZNF703

Gene list: TBX18 human tf ARCHS4 coexpression
